gastrointestinal system disease
Homo sapiens, Rat Genome Database disease ontology annotations

A disease of anatomical entity that is located in the gastrointestinal tract.

Identifier: DOID:77
Synonyms: alimentary system disease; Cholera Infantum; digestive system disease; digestive system diseases; digestive system disorder; Functional Gastrointestinal Disorder
Parent terms: is a disease of anatomical entity
Child terms with annotated genes: autoimmune disease of gastrointestinal tract (314); autosomal recessive cutis laxa type IC (1); diarrhea (121); gastroenteritis (489); pancreas disease (2904); hepatobiliary disease (7874); mouth disease (1160); intestinal disease (5357); appendix disease (5); esophageal disease (6054); stomach disease (6872); Gastrointestinal Ulceration, Recurrent, with Dysfunctional Platelets (1); Gastrointestinal Motility Disorders (192); Digestive System Abnormalities (287); Digestive System Neoplasms (12486); INTELLECTUAL DEVELOPMENTAL DISORDER WITH GASTROINTESTINAL DIFFICULTIES AND HIGH PAIN THRESHOLD (1); Kilquist Syndrome (1); Peritoneal Diseases (84); Gastrointestinal Neoplasms (12179); Digestive System Fistula (51); NATURAL KILLER CELL ENTEROPATHY (13); gastrointestinal toxicity (2); Gastrointestinal Hemorrhage (22); Gastrointestinal defects and immunodeficiency syndrome (2)
Further genes annotated only to more specific terms: 13375
Evidence codes: EXP inferred from experiment; IAGP association of genotype and phenotype; IDA direct assay; IEP expression pattern; IGI genetic interaction; ISO sequence orthology

Genes annotated directly (30):
- ABCC2 (ATP binding cassette subfamily C member 2): EXP from CTD PMID:18381794
- AGER (advanced glycosylation end-product specific receptor): ISO PMID:23002359 | treatment, ISO PMID:23002359
- CAMK2A (calcium/calmodulin dependent protein kinase II alpha): IAGP from ClinVar PMID:28135719
- CAMK2B (calcium/calmodulin dependent protein kinase II beta): IAGP from ClinVar PMID:25741868; IAGP from ClinVar PMID:28492532; IAGP from ClinVar PMID:29100089
- CCK (cholecystokinin): EXP from CTD PMID:7481522
- CFTR (CF transmembrane conductance regulator): onset, IGI PMID:29635781
- CHD8 (chromodomain helicase DNA binding protein 8): EXP from CTD PMID:24998929
- CSF3 (colony stimulating factor 3): EXP from CTD PMID:17047649
- EDN1 (endothelin 1): EXP from CTD PMID:16324314
- GAST (gastrin): EXP from CTD PMID:12729842
- HNMT (histamine N-methyltransferase): EXP from CTD PMID:33310825
- IGF2 (insulin like growth factor 2): IEP PMID:16477536
- KEAP1 (kelch like ECH associated protein 1): EXP from CTD PMID:20404090
- MECP2 (methyl-CpG binding protein 2): susceptibility, IAGP PMID:22331013
- MTHFR (methylenetetrahydrofolate reductase): EXP from CTD PMID:19648163
- MTR (5-methyltetrahydrofolate-homocysteine methyltransferase): EXP from CTD PMID:19159907
- MYLK (myosin light chain kinase): EXP from CTD PMID:15621374
- NFE2L2 (NFE2 like bZIP transcription factor 2): EXP from CTD PMID:20404090
- NPSR1 (neuropeptide S receptor 1): IAGP PMID:25091462
- PIK3CD (phosphatidylinositol-4,5-bisphosphate 3-kinase catalytic subunit delta): IAGP from ClinVar PMID:28492532
- POMC (proopiomelanocortin): EXP from CTD PMID:6254450
- RET (ret proto-oncogene): IAGP from ClinVar PMID:25741868
- SLC11A1 (solute carrier family 11 member 1): onset, IGI PMID:29635781
- SLC26A9 (solute carrier family 26 member 9): onset, IGI PMID:29635781
- SLC6A14 (solute carrier family 6 member 14): onset, IGI PMID:29635781
- SLC9A3 (solute carrier family 9 member A3): onset, IGI PMID:29635781
- TF (transferrin): IDA PMID:23055815
- TNFRSF1A (TNF receptor superfamily member 1A): IAGP from ClinVar PMID:16508982
- TPH2 (tryptophan hydroxylase 2): treatment, ISO PMID:37716030
- VCAM1 (vascular cell adhesion molecule 1): susceptibility, IAGP PMID:11361181
